microRNA set: positive regulation of adiponectin secretion (GO:0070165)
Species: Rattus norvegicus
Database: miEAA, GO Annotations indirect mature

microRNAs (1):
rno-miR-27a-5p
